microRNA set: Golgi organization
Species: Mus musculus
Database: miEAA, miRPathDB GO Biological process mature

microRNAs (2):
mmu-miR-16-5p, mmu-miR-878-3p
